Organism: Homo sapiens
Source: GenCC gene-disease validity submissions

Genes (1):
- SOS1 (SOS Ras/Rac guanine nucleotide exchange factor 1): strong (autosomal dominant, Labcorp Genetics (formerly Invitae)) PMID:11868160 PMID:17510059

Disease: fibromatosis, gingival, 1
Identifier: MONDO:0007609
